Organism: Homo sapiens
Source: Harmonizome dataset GO Biological Process Annotations 2023
Set type: biological process
Association: gene-biological process associations from curated gene annotations
Measurement: association by literature curation

Genes (197):
VPS4A, COG4, SNX33, MIA3, SYNGR1, VAPA, GOLGA2, ATL1, SEC31B, STX17, RNF112, SYP, CSNK1D, TMEM170A, A4GALT, CHMP2B, SURF4, LAMTOR1, TMCC1, GOLGA8O, ARL1, NPLOC4, SEC31A, ALS2, LEMD2,
ZFP69B, CSNK1A1, GOLPH3, COG8, CLASP1, OPTN, RAB8A, HACE1, LYSMD3, GOLGA8IP, MYO18A, BAG5, NUP93, DNAJC13, RAB2B, TRAPPC8, TRAPPC11, GOLGA8DP, ANK3, GOLPH3L, ZW10, FAM174B, AKTIP, LRRK2, PRKD1,
GARIN4, VAPB, GOLGA8T, CAV3, GAK, JAGN1, PLEKHF2, RAB29, REEP6, ATP8B4, GOLGB1, PI4K2B, COG5, TRAPPC12, COG6, ATP8B2, GOLGA8K, USP6NL, ARFGEF1, WASHC4, GORASP2, TLCD1, SYNGR2, LMNA, ANXA8L1,
HTT, HOOK2, BNIP1, SYNE1, GOLGA8A, CLASP2, GOLGA8N, TLCD2, GOLGA8M, NSFL1C, REEP5, TJAP1, TMED10, TMED4, VPS13B, GOLGA8S, BCAS3, SEC61A1, REEP4, ARFGEF2, RAB43, RNF26, SPTBN1, GOLGA6C, VPS33B,
LMNB1, PI4K2A, SEC16B, COG7, WASHC5, COG1, ATL2, SEC23IP, PLEKHM2, FBXW8, USP50, PLEKHJ1, NHERF1, EXOC8, USP8, SNX10, TANGO2, GOLGA8J, SQSTM1, LNPK, UBXN2B, TMED2, TOR1AIP2, ZNF501, BLZF1,
LMAN1, MAPK15, RAB6B, HOOK1, RAB22A, UBXN2A, DNM1L, EIF2AK3, PLEKHA3, TMED6, GOLGA8G, FHIP1B, CDC42, LAPTM4B, REEP3, COG3, RAB1A, OBSL1, GOLGA8H, GOLGA6A, TBC1D20, DYNC2H1, ATP8B1, SERP1, CTDNEP1,
GOLGA8CP, ATP8B3, GOLGA6B, TMED1, AP3D1, SPTSSB, GOLGA8Q, RAB1B, PLEKHF1, TMED9, TMED7, LMNB2, RAB2A, COG2, TRIP11, DYM, SEC16A, GORASP1, NUP155, ATL3, GBF1, ARHGAP21, ANXA8, TOR1A, GOLGA5,
SMPD4, ARHGEF7, CUL7, SPTBN5, OSBPL2, VPS51, HOOK3, CAV2, VPS18, TMED3, DMPK, VMP1, SRGN, CR1, WASH3P, PHETA1, TOR1B, DOP1B, PHETA2, VPS11, DNM1, RAB30

Gene list: endomembrane system organization
A process that is carried out at the cellular level which results in the assembly, arrangement of constituent parts, or disassembly of the endomembrane system. (Gene Ontology, GO_0010256)
Link: http://amigo.geneontology.org/amigo/term/GO_0010256
